Gene set: TG(16:1(9Z)/22:5(4Z,7Z,10Z,13Z,16Z)/20:2n6)
Species: Homo sapiens
Database: Harmonizome dataset HMDB Metabolites of Enzymes
Link: http://www.hmdb.ca/metabolites/HMDB48906
Set type: metabolite
Association: protein-metabolite associations by manual literature curation
Measurement: association by literature curation

Genes (34):
CPT1B, LPL, SLC27A1, LIPG, MOGAT2, APOA1, PNPLA4, CEL, CPT1A, MOGAT3, CD36, LIPF, DGAT1, MTTP, MOGAT1, APOE, PNLIPRP2, P4HB, MGLL, CPT2, APOC3, LIPE, APOB, LIPC, PNLIPRP1,
PNLIP, DGAT2, LIPA, PLB1, PNPLA3, APOA5, CETP, APOA4, CES1
